Organism: Macaca mulatta
Source: Gene Ontology annotations
Aspect: biological process
Evidence codes: IBA biological aspect of ancestor; IEA electronic annotation

Genes annotated directly (2):
- GATA3 (GATA binding protein 3): involved in, IEA
- TBX21 (T-box transcription factor 21): involved in, IEA; IBA

Further genes annotated to more specific terms (31):
CRTAM CH25H GPR25 HSD3B7 CXCL11 CCR6 CCL3 S1PR1 XG ARTN CADM1 LOC106995376 ITGAL GPR15 SLC12A2 CXCL10 CD99 GAS6 MSMP CXCL17 CCL26 CCR2 CXCL16 WNK1 PLEC
GPR183 MSN CYP7B1 F11R GNAI1 CXCL13

GO term: lymphocyte migration
The movement of a lymphocyte within or between different tissues and organs of the body.
Identifier: GO:0072676
Parent terms: is a mononuclear cell migration
Child terms with annotated genes: lymphocyte chemotaxis (17); T cell migration (19); lymphocyte migration into lymphoid organs (5)
